# TCP16 binding targets

Organism: Arabidopsis thaliana
Source: Plant Cistrome DAP-seq (O'Malley et al. 2016)
Assay: DAP-seq on PCR-amplified, unmethylated leaf genomic DNA
Peaks: 1147
Target rule: peak summit from 1,000 bp upstream to 200 bp downstream of the gene start

Genes with a peak near their start (243):
A/N-InvB, ABCB21, ACP4, AGB1, ALDH3I1, ALMT6, APL3, APRR6, ARP4, AT1G01270, AT1G02060, AT1G03670, AT1G04720, AT1G07020, AT1G11240, AT1G14642, AT1G16635, AT1G16650, AT1G20500, AT1G23770, AT1G29680, AT1G30130, AT1G30690, AT1G35500, AT1G49640,
AT1G57650, AT1G60010, AT1G62290, AT1G64590, AT1G64680, AT1G65560, AT1G68660, AT1G72240, AT1G74250, AT1G74270, AT1G74280, AT1G75717, AT1G76770, AT1G77040, AT1G78880, AT1G78882, AT1G78890, AT1G79870, AT1G80745, AT1G80831, AT2G01010, AT2G01020, AT2G01021, AT2G01023, AT2G07687,
AT2G10450, AT2G11015, AT2G13272, AT2G15280, AT2G24290, AT2G25625, AT2G31150, AT2G36330, AT2G38500, AT2G41231, AT2G41250, AT2G41312, AT2G42370, AT2G43620, AT2G43630, AT2G45685, AT2G46250, AT2G46787, AT3G01400, AT3G02070, AT3G04000, AT3G05640, AT3G12290, AT3G12685, AT3G14100,
AT3G14750, AT3G14760, AT3G15410, AT3G22980, AT3G23470, AT3G24780, AT3G26511, AT3G32180, AT3G48515, AT3G49230, AT3G50682, AT3G51720, AT3G52285, AT3G57600, AT3G60380, AT3G62060, AT3G62530, AT4G06490, AT4G07380, AT4G09420, AT4G16040, AT4G16155, AT4G17240, AT4G17245, AT4G17350,
AT4G17560, AT4G17765, AT4G22980, AT4G25370, AT4G25660, AT4G26555, AT4G28740, AT4G29850, AT4G30320, AT4G30490, AT4G30500, AT4G34215, AT4G36770, AT4G38215, AT4G38660, AT4G39130, AT5G02070, AT5G02330, AT5G02450, AT5G03944, AT5G04020, AT5G06740, AT5G07572, AT5G10340, AT5G15320,
AT5G15420, AT5G15430, AT5G17270, AT5G18840, AT5G19930, AT5G19940, AT5G23890, AT5G24155, AT5G26160, AT5G26620, AT5G33806, AT5G37570, AT5G38260, AT5G40405, AT5G40500, AT5G45590, AT5G45670, AT5G49180, AT5G50020, AT5G51260, AT5G52370, AT5G52810, AT5G53340, AT5G57887, AT5G57890,
AT5G59020, AT5G60000, AT5G61140, AT5G65990, AT5G66053, AT5G66770, AT5G67120, ATAUX2-11, ATPQ, ATRER1C1, BBX9, CAD5, CCA1, CKX5, CMPG2, COBL1, cpHsc70-1, CRN, CRU2, CSY3, CYP703A2, DEG2, EARLI1, ERD14, EXO70D3,
FEI2, FRS3, FTA, FTSH11, FTSZ1-1, G3Pp4, GA3OX3, GAS41, GolS3, HAI2, HAM4, IMPL2, IQD3, KTF1, KUP3, LEA4-5, LFR, LGO, LTP12, MAP1A, MBR2, MEE50, MIR838, MIZ1, MKP2,
MYB118, MYB94, NAC024, NAC025, NAC047, NF-YB2, NFU1, NRAMP1, OFP16, PAP16, PAP2, PDCB1, PDE338, PDH-E1 BETA, PRR9, PUB29, PUM15, RAV1, RBR1, RD26, RIP5, RTFL15, SDH2-3, SHY2, SK42,
SR45a, SRG3, SRS, SS3, SVR3, TBL10, TCP9, TMO6, TPPH, TPS03, TY1, U49.1, UGT73B3, VMA10, WRKY23, WRKY40, WRKY47, ZIP11

Family: TCP
Product: TCP domain protein 16
GEO sample: GSM1925653
